Relations of Homo sapiens EPHA6 in curated interaction databases, through Pathway Commons

EPHA6 interacts with ACVR1 (IntAct) [PMID 31483918]; AHSG (IntAct/BioGRID) [PMID 35384245]; ARHGAP32 (IntAct/BioGRID) [PMID 35384245]; BAGE2 (BioGRID) [PMID 33961781]; CALM1 (BioGRID) [PMID 35384245]; CALM2 (IntAct/BioGRID) [PMID 35384245]; CALM3 (BioGRID) [PMID 35384245]; CDC37 (IntAct/BioGRID) [PMID 35384245]; CUL2 (IntAct/BioGRID) [PMID 35384245]; DEFA5 (IntAct/BioGRID) [PMID 28514442, 33961781]; ECHS1 (IntAct/BioGRID) [PMID 35384245]; EFNA1 (HPRD) [PMID 8755474]; EFNA4 (BioGRID/HPRD) [PMID 10607706, 33961781]; EFNA5 (BioGRID) [PMID 33961781]; EPHA2 (IntAct/BioGRID) [PMID 33961781, 35384245]; EPHB2 (IntAct/BioGRID) [PMID 35384245]; EPHB4 (IntAct/BioGRID) [PMID 35384245]; EZH2 (BioGRID) [PMID 36517590]; GDI2 (IntAct/BioGRID) [PMID 35384245]; GPHA2 (IntAct/BioGRID) [PMID 26186194, 28514442, 33961781]; HGS (IntAct/BioGRID) [PMID 35384245]; HNRNPL (BioGRID) [PMID 28611215]; HSPA1A (BioGRID) [PMID 35384245]; HSPA1B (BioGRID) [PMID 35384245]; HSPA7 (BioGRID) [PMID 35384245].
EPHA6 interacts with JPH1 (IntAct/BioGRID) [PMID 35384245]; MYH14 (IntAct/BioGRID) [PMID 35384245]; MYO1D (IntAct/BioGRID) [PMID 35384245]; NOM1 (IntAct/BioGRID) [PMID 35384245]; PARK7 (IntAct/BioGRID) [PMID 35384245]; PEBP1 (IntAct/BioGRID) [PMID 35384245]; PPA1 (IntAct/BioGRID) [PMID 35384245]; PROC (IntAct/BioGRID) [PMID 28514442, 33961781]; RAC3 (IntAct/BioGRID) [PMID 35384245]; RBM4B (IntAct/BioGRID) [PMID 35384245]; RLN1 (BioGRID) [PMID 33961781]; RRM1 (IntAct/BioGRID) [PMID 35384245]; SAFB (IntAct/BioGRID) [PMID 35384245]; SEC23A (IntAct/BioGRID) [PMID 35384245]; SEC23B (IntAct/BioGRID) [PMID 35384245]; STAM2 (IntAct/BioGRID) [PMID 35384245]; STOML2 (IntAct/BioGRID) [PMID 35384245]; TBCA (IntAct/BioGRID) [PMID 35384245]; TRIP11 (IntAct/BioGRID) [PMID 35384245]; UBE2N (IntAct/BioGRID) [PMID 35384245]; UCHL1 (IntAct/BioGRID) [PMID 35384245].